Theraphosa apophysis: curated Gene Ontology annotations
Source: UniProt-GOA
Evidence codes: EXP inferred from experiment

extracellular region (cellular component, GO:0005576)
- P0DQO3 (Mu/omega-theraphotoxin-Tap1a): located in, EXP PMID:32826759
- P0DQO4 (Mu/omega-theraphotoxin-Tap2a): located in, EXP PMID:32826759
